# phosphatidyl-N-methylethanolamine N-methyltransferase activity

Organism: Rattus norvegicus
Source: Gene Ontology annotations
Aspect: molecular function
Evidence codes: IBA biological aspect of ancestor; IEA electronic annotation

Catalysis of the reaction: S-adenosyl-L-methionine + phosphatidyl-N-methylethanolamine = S-adenosyl-L-homocysteine + phosphatidyl-N-dimethylethanolamine. Also catalyzes the transfer of a further methylgroup, producing phosphatidylcholine.

Genes annotated directly (1):
- Pemt (phosphatidylethanolamine N-methyltransferase): enables, IEA; IBA

Identifier: GO:0000773
Synonyms: PLMT
Parent terms: is a N-methyltransferase activity; is a S-adenosylmethionine-dependent methyltransferase activity
